# positive regulation of vacuole organization

Organism: Arabidopsis thaliana
Source: Gene Ontology annotations
Aspect: biological process
Evidence codes: IMP mutant phenotype

Any process that activates or increases the frequency, rate or extent of a process involved in the formation, arrangement of constituent parts, or disassembly of a vacuole.

Genes annotated directly (2):
- AMSH3 (associated molecule with the SH3 domain of STAM 3): involved in, IMP PMID:20543027
- AT3G28430 (CLEC16A-like protein): acts upstream of or within, IMP PMID:25116949

Further genes annotated to more specific terms (1):
ATG10

Identifier: GO:0044090
Synonyms: positive regulation of vacuole organisation
Parent terms: is a positive regulation of organelle organization; is a regulation of vacuole organization
Regulates: positively regulates vacuole organization
Child terms with annotated genes: positive regulation of autophagosome assembly (1)
